Organism: Caenorhabditis elegans
Source: WormEnrichr library GO Molecular Function AutoRIF
Set type: genes linked to the term through PubMed papers that mention both

Genes (64):
- age-1 (Phosphatidylinositol 3-kinase age-1)
- ajm-1 (Apical junction molecule;Apical junction molecule ajm-1)
- anmt-1 (Nicotinamide N-methyltransferase)
- ash-2 (B30.2/SPRY domain-containing protein;Set1/Ash2 histone methyltransferase complex subunit ash-2)
- cbp-1 (Protein cbp-1)
- ccar-1 (DBC1/CARP1 catalytically inactive NUDIX hydrolase domain-containing protein;SAP domain-containing ribonucleoprotein)
- ccep-290 (uncharacterized protein)
- cec-3 (Chromo domain-containing protein cec-3)
- cep-1 (Transcription factor cep-1)
- comt-4 (O-methyltransferase)
- daf-12 (Nuclear hormone receptor HR3;Nuclear hormone receptor family member daf-12)
- daf-16 (Forkhead box protein O)
- daf-2 (Insulin-like receptor subunit beta;Protein kinase domain-containing protein;receptor protein-tyrosine kinase)
- daf-7 (Dauer larva development regulatory growth factor daf-7)
- die-1 (C2H2-type domain-containing protein)
- dpy-21 (Lysine-specific demethylase 9)
- dpy-27 (Chromosome condensation protein dpy-27)
- dpy-30 (Dosage compensation protein dpy-30)
- egl-1 (Programmed cell death activator egl-1)
- elt-2 (Transcription factor elt-2)
- eng-1 (mannosyl-glycoprotein endo-beta-N-acetylglucosaminidase)
- epg-2 (Ectopic P granules protein 2)
- ergo-1 (Piwi domain-containing protein;Piwi-like protein ergo-1)
- gfl-1 (YEATS domain-containing protein)
- henn-1 (Small RNA 2'-O-methyltransferase)
- hpl-1 (Chromobox protein homolog hpl-1)
- hpl-2 (Chromobox protein homolog hpl-2)
- htz-1 (Histone H2A.V)
- lgg-1 (Protein lgg-1)
- lin-11 (Protein lin-11)
- lin-12 (lin-12/Notch intracellular domain)
- lin-61 (Protein lin-61)
- lsy-27 (Zinc finger protein lsy-27)
- lys-4 (LYSozyme)
- mes-2 (Histone-lysine N-methyltransferase mes-2)
- mes-3 (Polycomb protein mes-3)
- mes-4 (Histone-lysine N-methyltransferase mes-4)
- mes-6 (Polycomb protein mes-6)
- metl-5 (rRNA N(6)-adenosine-methyltransferase metl-5)
- morc-1 (ATPase morc-1)
- nlg-1 (Carboxylesterase type B domain-containing protein;Neuroligin-1)
- nprl-2 (Nitrogen permease regulator 2)
- nrx-1 (Neurexin-3-beta)
- pcm-1 (Protein-L-isoaspartate O-methyltransferase)
- pmt-1 (Phosphoethanolamine N-methyltransferase 1)
- prmt-1 (Protein arginine N-methyltransferase 1)
- prmt-5 (Protein arginine N-methyltransferase 5)
- prmt-7 (Protein arginine N-methyltransferase 7)
- prmt-9 (PRotein arginine MethylTransferase)
- rbbp-5 (Retinoblastoma-binding protein homolog 5)
- rbr-2 (Lysine-specific demethylase rbr-2)
- rict-1 (RICTOR_N domain-containing protein;Rapamycin-insensitive companion of mTOR domain-containing protein)
- sepa-1 (Protein sepa-1)
- set-1 (Histone-lysine N-methyltransferase set-1;SET domain-containing protein)
- set-16 (PHD-type domain-containing protein)
- set-2 (Histone-lysine N-methyltransferase set-2)
- set-4 (Histone-lysine N-methyltransferase Suv4-20)
- spd-2 (Spindle-defective protein 2)
- spd-5 (Spindle-defective protein 5)
- strm-1 (Sterol 4-C-methyltransferase strm-1)
- unc-4 (Homeobox protein unc-4)
- utx-1 (JmjC domain-containing protein)
- wdr-46 (WD repeat-containing protein 46)
- wdr-5.1 (WD repeat-containing protein wdr-5.1)

Gene set: methyltransferase activity (GO:0008168)
